Organism: Arabidopsis thaliana
Source: Gene Ontology annotations
Aspect: biological process
Evidence codes: IEA electronic annotation; IMP mutant phenotype

Genes annotated directly (3):
- SYP42 (syntaxin of plants 42): involved in, IMP PMID:11739776; IEA
- SYP41 (syntaxin of plants 41): involved in, IMP PMID:11739776; IEA
- SYP43 (syntaxin of plants 43): involved in, IMP PMID:11739776; IEA

GO term: trans-Golgi network membrane organization
A process which results in the assembly, arrangement of constituent parts, or disassembly of a trans-Golgi network membrane.
Identifier: GO:0098629
Parent terms: is a membrane organization
